Hoxa11 (homeobox A11)
Mus musculus, DoRothEA, low-confidence levels D and E

Confidence scale: A (highest, curated) to E (lowest, predicted from motifs or co-expression)

Confidence E, negative mode of regulation (1):
Hoxa10

Confidence E, positive mode of regulation (435):
Psap, Or2a56, Rabgap1l, Fsaf1, Prm3, Cops7a, Pbdc1, G6pd2, Or5an10, Shc1, Defa31, Dact1, Ikbkg, Kctd3, Cdh7, Gpr137b, Cct3, Ncapd2, Defa38, Arln, Tjp2, Pycr2, Btbd3, Ppwd1, Ppl,
Carf, Defa23, Ranbp9, Frmd6, Lmbr1, Col28a1, Hoxc9, Elp3, Rspo1, Trp53i11, Cyfip1, Huwe1, Apod, Emc3, Tpx2, Hoxb3, Spata3, Or5an11, Usp54, Or8b3b, Defa43, Tnfsf10, Csnk1a1, Emc8, Atxn2l,
Sbk1, Pax3, Nemp2, E4f1, Txnl4a, G6pdx, Nek4, Macf1, Try5, Lrp1b, Nfatc3, Snx14, Ado, Zdhhc17, Bmerb1, St18, Txnip, Tbx4, Mettl13, Exoc8, Tor1aip2, Vps13a, Defa32, Guca2b, Mpped1,
Defa29, Psph, Krt1, Phldb2, Brip1, B3gnt5, Chd9, Dnajb2, Ackr4, Tas2r119, Atp2b1, Pip4p1, Bud23, Grb14, Snai3, Spdl1, Hoxa13, Hoxc4, Slc27a2, Pcnx1, Pcf11, Commd1b, Gba2, Runx1t1, Asb3,
P2ry10, Ints7, Mrps28, Or4c29, Defa39, Tmem217, Pate3, Dpysl3, Defa27, Myef2, Rsph6a, Or8i2, Dock10, Slc38a1, Wwp2, Cpvl, Defa2, Gpr101, Ranbp3, Mep1b, Aurkc, Ralgps1, Igsf3, Commd1, Paf1,
Tpte, Zfp457, Kxd1, Akap3, Gas1, Polr2g, Defa40, Mbd5, Hook1, Arhgap32, Crygn, Gcnt2, Defa41, Try4, Try10, Or10h1, Cryzl1, St7l, Edn3, Mpp4, Defa30, Fbxo33, Stk31, Col18a1, Slc3a2,
Ccdc80, Frrs1, Defa25, Stim1, Hoxd13, Dnajc30, Celf1, Nphp4, Trim44, Tnfsf4, Hoxa9, Stab1, Tanc2, Stmnd1, Sbsn, Prelid2, Defa28, Or4c103, Yju2, Fyco1, Slc31a1, Fbxo7, Rgs21, Sim1, Hoxc11,
Cdadc1, Defa26, Cox4i1, Dlat, Pcbp3, Hnmt, Tbc1d23, Uimc1, Rpl26, Azi2, Cep192, Polk, Serpinb5, Nucb2, Arhgap28, Zfp454, Tgif1, Ythdf2, Mgam2-ps, Mrps18c, Rpp21, Or1s2, Ccl3, Agxt, Thoc5,
Edc4, Gdf7, Dok6, Gsn, Barhl2, Tyw5, Or2a54, Ubr4, Repin1, Dmd, Trim21, Fkbp15, Llph, Pamr1, Nde1, Tdrp, Hipk3, H2-Ob, Acsm4, Ttpa, Ndrg1, Fyn, Aarsd1, Amotl2, Pde11a,
Or5an1, Sh3bp1, Kank1, Ftcd, Mphosph9, Nt5c, Lama1, Hoxc13, Cnga1, Rpl23, Adarb2, Dgcr6, Dhx35, Cask, Zfp595, Hoxc5, Ubr1, Tsga10, Slc9a4, Or10h5, Comt, Ptprm, Zbtb42, Dgkz, Nusap1,
Prpf19, Cnot11, Glul, Htr4, Prss1, Defa37, Tex11, AY761185, Pdha2, Wfdc2, Tbc1d21, Tcerg1, Eprs1, Defa22, Or9i1b, Ptk2b, Slc30a5, Defa36, Odad2, Mgat4d, Samd12, Kdm7a, Chac1, Dennd2b, Or2a14,
Tekt1, Or4c104, Eno4, Defa33, Trpm8, AU021092, Klhl3, Babam2, Il2, Tsacc, Polm, Lmo3, Satb2, Krtap5-2, Tmem174, Srrm4, Or9i14, Defb36, Defa5, Pisd, Hoxa6, Phkg2, Dnajc19, Glis3, Adar,
Grhl2, Crnn, Iqcf5, Or10h1b, Nkx2-4, Fat4, Atp11b, Or5an1c, Atosb, Tti2, Ccdc88a, Cenpm, Gnpat, Sox13, Dock8, Folh1, Phactr3, Ndufs3, Pax9, Prdm6, Stx4a, Ppp1r11, Oplah, Musk, Cux2,
Ipo8, Wdr62, Oxr1, Spon2, Prss3, Kcne4, Tmem200a, Oip5, Arhgap29, Mrpl51, Ghr, Col3a1, Tshz2, Marchf10, Gas2, Nmnat3, Mark2, Rigi, Thyn1, Crls1, Nucks1, Patj, Prss2, Smarcc1, Snd1,
Pithd1, Chd5, Rbm25, Or5an1b, Slc1a3, Defa34, Zzz3, Cp, Emx2, Vwa3b, Tpp1, Xrn1, Czib, Krtap4-7, Krt34, Defa20, Yju2b, Cysltr1, Hoxc8, Pygo1, Nod1, Smyd3, Sim2, Acadm, Or5an9,
Ddx55, Zfp953, Or2t35, Cep97, Ube2u, Cops8, Tle3, Bclaf3, Itgb2, Cdk2ap1, Cela2a, Rpgrip1, Ppp1r3b, Prom2, Hoxc10, Or8b3, Dpp3, Slc35e3, Ttn, Arid5b, 2510039O18Rik, F11, Defa3, Prl, Ddx50,
N4bp2l2, Hoxc6, Mideas, Rimkla, Phykpl, Gnat1, Rfpl4, Defa17, Ncr1, Cebpe, Rbm26, Defa21, Defa35, Arhgef7, Srpk2, Noazfp, Zranb2, Tmem247, Or9i1, Gnptab, Nupr2, Dlg1, Zfp738, Lims2, Mbd3,
Defa42, Defa24, Larp4, Uggt1, Aard, Cpne8, Myb, Ago3, Qdpr, Trmt9b
